GO term: sympathetic neuron projection guidance
Species: Homo sapiens
Database: Gene Ontology annotations
Description: The process in which the migration of a sympathetic neuron projection is directed to a specific target site in response to a combination of attractive and repulsive cues.
Identifier: GO:0097491
Synonyms: sympathetic neuron process guidance; sympathetic neuron protrusion guidance; sympathetic neuronal cell projection guidance
Parent terms: is a neuron projection guidance
Aspect: biological process
Evidence codes: IEA electronic annotation; ISS sequence or structural similarity

Genes annotated directly (4):
- SEMA3A (semaphorin 3A): involved in, ISS
- SEMA3F (semaphorin 3F): involved in, ISS; IEA
- NRP2 (neuropilin 2): involved in, ISS; IEA
- NRP1 (neuropilin 1): involved in, ISS; IEA
